Set: MP:0001704 abnormal dorsal-ventral axis patterning
Species: Mus musculus
Database: Enrichr library MGI Mammalian Phenotype 2017
Set type: genes associated with a phenotype

Genes (19):
Sufu C2cd3 Chmp5 Intu Tmem67 Tfap2c Tfap2a Fkbp8 Nf2 Grhl3 Gpr161 G3bp1 Usp8 Ccp110 Gata4 Pbx1 Ovol2 Furin Yap1
